Organism: Caenorhabditis elegans
Source: WormEnrichr library GO Molecular Function AutoRIF
Set type: genes linked to the term through PubMed papers that mention both

Genes (89):
- aakb-1 (5'-AMP-activated protein kinase subunit beta-1)
- aakg-1 (CBS domain-containing protein)
- aakg-4 (CBS domain-containing protein)
- aakg-5 (CBS domain-containing protein)
- aex-3 (MAP kinase-activating death domain protein)
- blmp-1 (B lymphocyte-induced maturation protein 1 homolog)
- cdk-4 (Cyclin-dependent kinase 4 homolog)
- cdk-8 (Cyclin-dependent kinase 8)
- ced-10 (Ras-related protein ced-10)
- cic-1 (Cyclin-C)
- cye-1 (G1/S-specific cyclin-E)
- daf-1 (Cell surface receptor daf-1)
- daf-12 (Nuclear hormone receptor HR3;Nuclear hormone receptor family member daf-12)
- daf-16 (Forkhead box protein O)
- daf-2 (Insulin-like receptor subunit beta;Protein kinase domain-containing protein;receptor protein-tyrosine kinase)
- dkf-1 (Serine/threonine-protein kinase dkf-1)
- dop-3 (Dopamine receptor 3)
- dpy-22 (Mediator of RNA polymerase II transcription subunit 12)
- dre-1 (F-box domain-containing protein;F-box protein dre-1)
- egl-15 (Myoblast growth factor receptor egl-15;receptor protein-tyrosine kinase)
- egl-43 (Zinc finger protein egl-43)
- ehbp-1 (EH domain-binding protein 1)
- epg-7 (Autophagy-related protein 11 C-terminal domain-containing protein)
- eri-1 (3'-5' exonuclease eri-1)
- erm-1 (Moesin/ezrin/radixin homolog 1)
- ets-4 (Transcription factor ets-4)
- exp-1 (Gamma-aminobutyric acid receptor exp-1)
- F46C5.9 (WD_REPEATS_REGION domain-containing protein)
- fbl-1 (Fibulin-1)
- fox-1 (Sex determination protein fox-1)
- gld-1 (Female germline-specific tumor suppressor gld-1)
- gld-4 (Poly(A) RNA polymerase gld-4)
- goa-1 (Guanine nucleotide-binding protein G(o) subunit alpha)
- hlh-30 (Helix-loop-helix protein 30)
- ida-1 (Receptor-type tyrosine-protein phosphatase-like ida-1)
- ina-1 (Integrin alpha ina-1)
- ins-18 (INSulin related)
- jun-1 (BZIP domain-containing protein;Transcription factor jun-1)
- lag-2 (Protein lag-2)
- let-19 (Mediator of RNA polymerase II transcription subunit 13)
- let-23 (Receptor tyrosine-protein kinase let-23;receptor protein-tyrosine kinase)
- let-363 (Target of rapamycin homolog)
- lgg-1 (Protein lgg-1)
- lin-1 (ETS domain-containing protein)
- lin-10 (Protein lin-10)
- lin-12 (lin-12/Notch intracellular domain)
- lin-2 (Protein lin-2)
- lin-29 (C2H2-type domain-containing protein;Zinc finger transcription factor lin-29)
- lin-3 (EGF-like domain-containing protein;Protein lin-3)
- lin-39 (Homeobox protein lin-39)
- lin-7 (Protein lin-7 homolog)
- madd-4 (Protein madd-4)
- mdl-1 (Mad-like protein 1)
- mef-2 (MEF2 transcription factor homolog)
- mig-10 (Abnormal cell migration protein 10)
- mig-2 (Ras-related C3 botulinum toxin substrate 1;Signal recognition particle protein)
- mpk-1 (Mitogen-activated protein kinase mpk-1)
- mrp-1 (ABC-type glutathione-S-conjugate transporter)
- mut-16 (MUTator)
- mxl-3 (Protein mxl-3)
- nhr-25 (Nuclear hormone receptor family member nhr-25)
- nhr-49 (NR LBD domain-containing protein;Nuclear hormone receptor family member nhr-49)
- nhr-67 (Nuclear hormone receptor family member nhr-67)
- nlg-1 (Carboxylesterase type B domain-containing protein;Neuroligin-1)
- nrx-1 (Neurexin-3-beta)
- pat-3 (Integrin beta pat-3)
- pdr-1 (E3 ubiquitin-protein ligase parkin;RBR-type E3 ubiquitin transferase;Ubiquitin-like domain-containing protein)
- pqm-1 (Zinc finger transcription factor pqm-1)
- rab-3 (Ras-related protein Rab-3)
- rab-5 (small monomeric GTPase)
- sfa-1 (Branchpoint-bridging protein)
- skn-1 (BZIP domain-containing protein;Protein skinhead-1)
- srh-234 (Serpentine Receptor, class H)
- sup-12 (RRM domain-containing protein)
- sur-2 (Mediator of RNA polymerase II transcription subunit 23)
- svh-2 (Tyrosine-protein kinase receptor svh-2)
- trak-1 (HAP1 N-terminal domain-containing protein)
- unc-115 (Actin-binding lim zn-finger protein limatin involved in axon guidance)
- unc-31 (Calcium-dependent secretion activator)
- unc-33 (Amidohydrolase-related domain-containing protein;Protein unc-33)
- unc-34 (VASP tetramerization domain-containing protein;VASP_tetra domain-containing protein;WH1 domain-containing protein)
- unc-40 (Netrin receptor unc-40)
- unc-44 (AO66 ankyrin;Ankyrin-2;Trans-sialidase;UNC-44;ZU5 domain-containing protein)
- unc-49 (Gamma-aminobutyric acid receptor subunit beta;Neur_chan_memb domain-containing protein;Neurotransmitter-gated ion-channel ligand-binding domain-containing protein;Neurotransmitter-gated ion-channel transmembrane domain-containing protein;uncharacterized protein)
- unc-5 (Netrin receptor unc-5)
- unc-6 (Netrin unc-6)
- unc-64 (Syntaxin-1A homolog)
- unc-73 (CRAL-TRIO domain-containing protein;DH domain-containing protein;Rho guanine nucleotide exchange factor 26;Triple functional domain protein)
- W07B8.4 (Peptidase C1A papain C-terminal domain-containing protein)

Set: growth factor receptor binding (GO:0070851)
